Organism: Mus musculus
Source: miEAA, miRTarBase mature

microRNAs (1):
mmu-miR-15a-5p

microRNA set: Fbxo27
